regulation of postsynaptic cytosolic calcium ion concentration
Homo sapiens, Gene Ontology annotations

Any process that regulates the concentration of calcium in the postsynaptic cytosol.

Identifier: GO:0099566
Synonyms: regulation of postsynaptic cytosolic calcium levels
Parent terms: is a regulation of cytosolic calcium ion concentration
Aspect: biological process
Evidence codes: IDA direct assay; IEA electronic annotation; IMP mutant phenotype

Genes annotated directly (1):
- WNT5A (Wnt family member 5A): involved in, IDA (occurs in glutamatergic synapse; occurs in hippocampal formation) PMID:27402827; IMP (occurs in glutamatergic synapse; occurs in hippocampal formation) PMID:27402827

Genes annotated directly: involved in, IEA (7):
ATP2B2, CALB1, GRID2IP, ITPR1, SLC8A2, SLC8A3, SYNPO
